spermatocyte division
Sus scrofa, Gene Ontology annotations

The meiotic divisions undergone by the primary and secondary spermatocytes to produce haploid spermatids.

Identifier: GO:0048137
Synonyms: spermatocyte cell division
Parent terms: is a cell division; part of spermatogenesis
Aspect: biological process
Evidence codes: IBA biological aspect of ancestor

Genes annotated directly (1):
- TOPAZ1 (testis and ovary specific TOPAZ 1): involved in, IBA
